abnormal gamma-tubulin complex localization to mitotic spindle pole body following normal mitosis
Schizosaccharomyces pombe, PomBase single-locus phenotype annotations

A cellular process phenotype in which localization of the gamma-tubulin complex to the spindle pole body takes place abnormally after the cell has undergone a normal mitotic nuclear division and passed through the subsequent mitotic interphase.

Identifier: FYPO:0004590
Synonyms: abnormal gamma-tubulin complex localisation to mitotic spindle pole body following normal mitosis; abnormal gamma-tubulin complex localization to mitotic SPB following normal mitosis; abnormal gamma-tubulin complex localization to mitotic spindle pole body following normal mitosis and interphase; abnormal gamma-tubulin complex localization to mitotic spindle pole body following normal mitosis and passage through mitotic G1 phase; abnormal gamma-tubulin complex localization to mitotic spindle pole body following normal mitosis during vegetative growth; abnormal gamma-tubulin complex localization to mitotic spindle pole body nuclear division following normal mitotic nuclear division
Parent terms: is a abnormal gamma-tubulin complex localization to mitotic spindle pole body; is a abnormal vegetative cell phenotype following normal mitosis

Genes whose perturbation gives this phenotype (1):
- alp4 (gamma tubulin complex GCP2 subunit Alp4): alp4-1891 (unknown, Not assayed or wild type, microscopy) PMID:11080156
